Organism: Homo sapiens
Source: Human Phenotype Ontology gene annotations

Genes with this phenotype in their diseases (158):
- ELOVL4: ichthyosis, spastic quadriplegia, and impaired intellectual development (OMIM:614457, 1/2)
- GALC (galactosylceramidase): Infantile Krabbe disease (ORPHA:206436, occasional)
- ADGRV1 (adhesion G protein-coupled receptor V1): Genetic epilepsy with febrile seizure plus (ORPHA:36387, occasional)
- PIGQ: Early infantile developmental and epileptic encephalopathy (ORPHA:1934, very frequent)
- MBOAT7: intellectual developmental disorder, autosomal recessive 57 (OMIM:617188, 4/16)
- SDHAF1: Isolated succinate-CoQ reductase deficiency (ORPHA:3208, frequent)
- GAMT: Guanidinoacetate methyltransferase deficiency (ORPHA:382, occasional)
- KNSTRN: Combined immunodeficiency with facio-oculo-skeletal anomalies (ORPHA:221139, frequent); Roifman-Chitayat Syndrome (OMIM:613328)
- NDUFA1: mitochondrial complex I deficiency, nuclear type 12 (OMIM:301020, 1/2)
- PIGP: Early infantile developmental and epileptic encephalopathy (ORPHA:1934, very frequent)
- GCK: Isolated permanent neonatal diabetes mellitus (ORPHA:99885, frequent)
- PHGDH: 3-phosphoglycerate dehydrogenase deficiency, infantile/juvenile form (ORPHA:79351, occasional)
- MT-RNR1: MERRF (ORPHA:551, very frequent)
- TRIM8: Early infantile developmental and epileptic encephalopathy (ORPHA:1934, very frequent)
- SEPSECS: Pontocerebellar hypoplasia type 2 (ORPHA:2524, very frequent)
- PIK3CD: Combined immunodeficiency with facio-oculo-skeletal anomalies (ORPHA:221139, frequent); Roifman-Chitayat Syndrome (OMIM:613328)
- MT-ND2: Mitochondrial DNA-associated Leigh syndrome (ORPHA:255210, frequent)
- SLC6A11: Proximal 3p25.3 microdeletion syndrome (ORPHA:435638, occasional)
- CILK1: juvenile myoclonic epilepsy 10 (OMIM:617924, 7/13)
- MT-TQ: MERRF (ORPHA:551, very frequent)
- MT-TS2: MERRF (ORPHA:551, very frequent); MERRF syndrome (OMIM:545000)
- MT-ND6 (mitochondrially encoded NADH dehydrogenase 6): Mitochondrial DNA-associated Leigh syndrome (ORPHA:255210, frequent)
- GLB1: GM1 gangliosidosis type 2 (OMIM:230600)
- EPM2A: Lafora disease (ORPHA:501, frequent); myoclonic epilepsy of Lafora 1 (OMIM:254780)
- DNM1L: DNM1L-related encephalopathy due to mitochondrial and peroxisomal fission defect (ORPHA:330050, occasional)
- SYNGAP1: Epilepsy with myoclonic-atonic seizures (ORPHA:1942, frequent)
- PDX1: Isolated permanent neonatal diabetes mellitus (ORPHA:99885, frequent)
- TSEN34: Pontocerebellar hypoplasia type 2 (ORPHA:2524, very frequent)
- GABRD (gamma-aminobutyric acid type A receptor subunit delta): epilepsy, idiopathic generalized, susceptibility to, 10 (OMIM:613060); Genetic epilepsy with febrile seizure plus (ORPHA:36387, occasional)
- STX1B: Genetic epilepsy with febrile seizure plus (ORPHA:36387, occasional)
- CARS2: Combined oxidative phosphorylation defect type 27 (ORPHA:477774, frequent)
- MT-TF: MERRF (ORPHA:551, very frequent); MERRF syndrome (OMIM:545000)
- SCN1B: Genetic epilepsy with febrile seizure plus (ORPHA:36387, occasional); Dravet syndrome (ORPHA:33069, frequent); developmental and epileptic encephalopathy, 52 (OMIM:617350, 1/1); 1 more
- SLC25A15: Hyperornithinemia-hyperammonemia-homocitrullinuria syndrome (ORPHA:415, occasional); ornithine translocase deficiency (OMIM:238970)
- SLC25A22: developmental and epileptic encephalopathy, 3 (OMIM:609304, 2/4); Early infantile developmental and epileptic encephalopathy (ORPHA:1934, very frequent)
- MT-ND3: Mitochondrial DNA-associated Leigh syndrome (ORPHA:255210, frequent)
- AP2M1: Epilepsy with myoclonic-atonic seizures (ORPHA:1942, frequent)
- NUS1: intellectual developmental disorder, autosomal dominant 55, with seizures (OMIM:617831)
- MT-TI: MERRF syndrome (OMIM:545000)
- SMS: X-linked intellectual disability, Snyder type (ORPHA:3063, occasional)
- APC2: Sotos syndrome (ORPHA:821, occasional)
- MT-TP: MERRF (ORPHA:551, very frequent); MERRF syndrome (OMIM:545000)
- DPM1 (dolichyl-phosphate mannosyltransferase subunit 1, catalytic): DPM1-CDG (ORPHA:79322, occasional)
- CACNA1E: Early infantile developmental and epileptic encephalopathy (ORPHA:1934, very frequent)
- NSD1: Sotos syndrome (ORPHA:821, occasional)
- ACBD6: neurodevelopmental disorder with progressive movement abnormalities (OMIM:620785, 2/37)
- STXBP1: developmental and epileptic encephalopathy, 4 (OMIM:612164); STXBP1-related developmental and epileptic encephalopathy (ORPHA:599373, occasional)
- SCN9A: Genetic epilepsy with febrile seizure plus (ORPHA:36387, occasional); Dravet syndrome (ORPHA:33069, frequent)
- GABRG2: Genetic epilepsy with febrile seizure plus (ORPHA:36387, occasional); Dravet syndrome (ORPHA:33069, frequent)
- KCNT2: developmental and epileptic encephalopathy, 57 (OMIM:617771)
- SDHB: Isolated succinate-CoQ reductase deficiency (ORPHA:3208, frequent)
- TRIT1: combined oxidative phosphorylation deficiency 35 (OMIM:617873, 1/1)
- STAT3 (signal transducer and activator of transcription 3): Isolated permanent neonatal diabetes mellitus (ORPHA:99885, frequent)
- PCDH12: diencephalic-mesencephalic junction dysplasia syndrome 1 (OMIM:251280)
- SCN1A: developmental and epileptic encephalopathy, 6A (OMIM:607208); Lennox-Gastaut syndrome (ORPHA:2382, occasional); Genetic epilepsy with febrile seizure plus (ORPHA:36387, occasional); 3 more
- LNPK: neurodevelopmental disorder with epilepsy and hypoplasia of the corpus callosum (OMIM:618090, 2/3)
- RHOBTB2: Early infantile developmental and epileptic encephalopathy (ORPHA:1934, very frequent)
- SCN8A: Myoclonic epilepsy of infancy (ORPHA:86909, very frequent)
- MT-ND4: Mitochondrial DNA-associated Leigh syndrome (ORPHA:255210, frequent)
- PIGA: multiple congenital anomalies-hypotonia-seizures syndrome 2 (OMIM:300868, 8/8)
- GABBR2: Atypical Rett syndrome (ORPHA:3095, occasional)
- MT-TV: Mitochondrial DNA-associated Leigh syndrome (ORPHA:255210, frequent)
- GBA1: Gaucher disease type III (OMIM:231000); Gaucher disease type 3 (ORPHA:77261, frequent); Gaucher disease type 2 (ORPHA:77260, frequent)
- CACNA1A: Lennox-Gastaut syndrome (ORPHA:2382, occasional)
- MTHFR: Homocystinuria due to methylene tetrahydrofolate reductase deficiency (ORPHA:395, very rare)
- PRRT2: Genetic epilepsy with febrile seizure plus (ORPHA:36387, occasional)
- HACE1: Spastic paraplegia-severe developmental delay-epilepsy syndrome (ORPHA:464282, frequent); spastic paraplegia-severe developmental delay-epilepsy syndrome (OMIM:616756, occasional)
- AFG3L2 (AFG3 like matrix AAA peptidase subunit 2): Early-onset spastic ataxia-myoclonic epilepsy-neuropathy syndrome (ORPHA:313772, frequent); spastic ataxia 5 (OMIM:614487, 2/2)
- GNAO1: Early infantile developmental and epileptic encephalopathy (ORPHA:1934, very frequent)
- NEUROD2: Early infantile developmental and epileptic encephalopathy (ORPHA:1934, very frequent)
- CLCN2: epilepsy, idiopathic generalized, susceptibility to, 11 (OMIM:607628, occasional)
- MT-TS1 (mitochondrially encoded tRNA serine 1 (UCN)): MERRF (ORPHA:551, very frequent); MERRF syndrome (OMIM:545000)
- CHD2: developmental and epileptic encephalopathy 94 (OMIM:615369, 6/6); Lennox-Gastaut syndrome (ORPHA:2382, occasional); Epilepsy with myoclonic-atonic seizures (ORPHA:1942, frequent)
- GABRA1: Dravet syndrome (ORPHA:33069, frequent)
- DHDDS: developmental delay and seizures with or without movement abnormalities (OMIM:617836, 5/8)
- SLC2A1: Epilepsy with myoclonic-atonic seizures (ORPHA:1942, frequent)
- ALDH7A1: pyridoxine-dependent epilepsy caused by ALDH7A1 mutant (OMIM:266100)
- BUB1B: mosaic variegated aneuploidy syndrome 1 (OMIM:257300)
- SLC32A1: Genetic epilepsy with febrile seizure plus (ORPHA:36387, occasional); Early infantile developmental and epileptic encephalopathy (ORPHA:1934, very frequent)
- DNM1: Lennox-Gastaut syndrome (ORPHA:2382, occasional)
- NEU1: Juvenile sialidosis type 2 (ORPHA:93399, occasional)
- ADGRG1: Bilateral frontoparietal polymicrogyria (ORPHA:101070, occasional)
- DYRK1A: DYRK1A-related intellectual disability syndrome due to 21q22.13q22.2 microdeletion (ORPHA:268261, occasional)
- KCTD7: progressive myoclonic epilepsy type 3 (OMIM:611726)
- PLAGL1 (PLAG1 like zinc finger 1): Paternal uniparental disomy of chromosome 6 syndrome (ORPHA:96191, very frequent)
- PRDM8 (PR/SET domain 8): early-onset Lafora body disease (OMIM:616640)
- ARX: developmental and epileptic encephalopathy, 1 (OMIM:308350); Early infantile developmental and epileptic encephalopathy (ORPHA:1934, very frequent)
- ASAH1: spinal muscular atrophy-progressive myoclonic epilepsy syndrome (OMIM:159950, 3/6); Spinal muscular atrophy-progressive myoclonic epilepsy syndrome (ORPHA:2590, frequent)
- TRAPPC9: Intellectual disability-obesity-brain malformations-facial dysmorphism syndrome (ORPHA:352530, frequent)
- OPHN1: X-linked intellectual disability-cerebellar hypoplasia syndrome (ORPHA:137831, frequent)
- GRN (granulin precursor): neuronal ceroid lipofuscinosis 11 (OMIM:614706, 1/2)
- AFG2A: Microcephaly-intellectual disability-sensorineural hearing loss-epilepsy-abnormal muscle tone syndrome (ORPHA:457351, frequent)
- KCNJ11: Isolated permanent neonatal diabetes mellitus (ORPHA:99885, frequent)
- MT-TW: Mitochondrial DNA-associated Leigh syndrome (ORPHA:255210, frequent)
- SDHD: Isolated succinate-CoQ reductase deficiency (ORPHA:3208, frequent)
- TSEN2: Pontocerebellar hypoplasia type 2 (ORPHA:2524, very frequent)
- LMNB2: progressive myoclonic epilepsy type 9 (OMIM:616540, 1/2)
- PRICKLE1: epilepsy, progressive myoclonic, 1B (OMIM:612437)
- SIK1: developmental and epileptic encephalopathy, 30 (OMIM:616341, 2/6); Early infantile developmental and epileptic encephalopathy (ORPHA:1934, very frequent)
- BTD: Biotinidase deficiency (ORPHA:79241, occasional)
- TSEN54 (tRNA splicing endonuclease subunit 54): Pontocerebellar hypoplasia type 2 (ORPHA:2524, very frequent)
- SLC6A1: Proximal 3p25.3 microdeletion syndrome (ORPHA:435638, occasional); Epilepsy with myoclonic-atonic seizures (ORPHA:1942, frequent)
- SDHA: Isolated succinate-CoQ reductase deficiency (ORPHA:3208, frequent)
- NHLRC1: Lafora disease (ORPHA:501, frequent)
- NEXMIF: X-linked intellectual disability, Cantagrel type (OMIM:300912); Epilepsy with myoclonic-atonic seizures (ORPHA:1942, frequent)
- GRM7: Early infantile developmental and epileptic encephalopathy (ORPHA:1934, very frequent)
- RNU2-2 (RNA, U2 small nuclear 2): developmental and epileptic encephalopathy 119 (OMIM:621304, 1/3)
- CPA6: Genetic epilepsy with febrile seizure plus (ORPHA:36387, occasional)
- LGI1: Early infantile developmental and epileptic encephalopathy (ORPHA:1934, very frequent)
- MT-TL1: MERRF (ORPHA:551, very frequent); Mitochondrial DNA-associated Leigh syndrome (ORPHA:255210, frequent); MERRF syndrome (OMIM:545000)
- TANGO2: Recurrent metabolic encephalomyopathic crises-rhabdomyolysis-cardiac arrhythmia-intellectual disability syndrome (ORPHA:480864, occasional)
- PIGH: glycosylphosphatidylinositol biosynthesis defect 17 (OMIM:618010, 1/2)
- KCNA1: Early infantile developmental and epileptic encephalopathy (ORPHA:1934, very frequent)
- MT-ATP6: Mitochondrial DNA-associated Leigh syndrome (ORPHA:255210, frequent)
- GPHN: sulfite oxidase deficiency due to molybdenum cofactor deficiency type C (OMIM:615501, 1/1)
- CLN8: Northern epilepsy (ORPHA:1947, frequent)
- IER3IP1: microcephaly, epilepsy, and diabetes syndrome 1 (OMIM:614231, 1/2)
- TBC1D24: Myoclonic epilepsy of infancy (ORPHA:86909, very frequent); familial infantile myoclonic epilepsy (OMIM:605021); Progressive myoclonic epilepsy with dystonia (ORPHA:352596, frequent)
- SAMD12: epilepsy, familial adult myoclonic, 1 (OMIM:601068)
- CASK: Early infantile developmental and epileptic encephalopathy (ORPHA:1934, very frequent)
- FGF13: Genetic epilepsy with febrile seizure plus (ORPHA:36387, occasional)
- BRAT1: neonatal-onset encephalopathy with rigidity and seizures (OMIM:614498, 1/2)
- HCN1: Genetic epilepsy with febrile seizure plus (ORPHA:36387, occasional)
- DPAGT1: DPAGT1-CDG (ORPHA:86309, occasional)
- PTRH2: Infantile multisystem neurologic-endocrine-pancreatic disease (ORPHA:456312, occasional)
- GRIN1: Early infantile developmental and epileptic encephalopathy (ORPHA:1934, very frequent); Bilateral generalized polymicrogyria (ORPHA:208447, occasional)
- DMXL2: Early infantile developmental and epileptic encephalopathy (ORPHA:1934, very frequent)
- SMC1A: Atypical Rett syndrome (ORPHA:3095, occasional)
- DPM2: Congenital muscular dystrophy with intellectual disability and severe epilepsy (ORPHA:329178, frequent)
- MT-ND1 (mitochondrially encoded NADH dehydrogenase 1): Mitochondrial DNA-associated Leigh syndrome (ORPHA:255210, frequent)
- INS: Isolated permanent neonatal diabetes mellitus (ORPHA:99885, frequent)
- HYMAI: Paternal uniparental disomy of chromosome 6 syndrome (ORPHA:96191, very frequent)
- MFSD8: neuronal ceroid lipofuscinosis 7 (OMIM:610951)
- MT-TK: MERRF (ORPHA:551, very frequent); Mitochondrial DNA-associated Leigh syndrome (ORPHA:255210, frequent); MERRF syndrome (OMIM:545000)
- BCKDK: branched-chain keto acid dehydrogenase kinase deficiency (OMIM:614923, 1/18)
- SLC38A3: developmental and epileptic encephalopathy 102 (OMIM:619881, 1/8)
- NTNG1: Atypical Rett syndrome (ORPHA:3095, occasional)
- PIGT: Intellectual disability-seizures-hypophosphatasia-ophthalmic-skeletal anomalies syndrome (ORPHA:369837, frequent)
- PNKP: Early infantile developmental and epileptic encephalopathy (ORPHA:1934, very frequent)
- NGLY1 (N-glycanase 1): Alacrimia-choreoathetosis-liver dysfunction syndrome (ORPHA:404454, frequent)
- TSEN15: Pontocerebellar hypoplasia type 2 (ORPHA:2524, very frequent)
- MECP2 (methyl-CpG binding protein 2): Atypical Rett syndrome (ORPHA:3095, occasional)
- PSAP: Infantile Krabbe disease (ORPHA:206436, occasional)
- CDKL5: Atypical Rett syndrome (ORPHA:3095, occasional); developmental and epileptic encephalopathy, 2 (OMIM:300672, 3/5); Early infantile developmental and epileptic encephalopathy (ORPHA:1934, very frequent)
- PAFAH1B1: Lissencephaly due to LIS1 mutation (ORPHA:95232, occasional)
- NDE1: NDE1-related microhydranencephaly (OMIM:605013)
- SLC12A5: epilepsy, idiopathic generalized, susceptibility to, 14 (OMIM:616685, 3/9)
- MT-TH: MERRF (ORPHA:551, very frequent); MERRF syndrome (OMIM:545000)
- ALDH5A1: Succinic semialdehyde dehydrogenase deficiency (ORPHA:22, frequent); succinic semialdehyde dehydrogenase deficiency (OMIM:271980)
- MT-ND5: MERRF (ORPHA:551, very frequent); Mitochondrial DNA-associated Leigh syndrome (ORPHA:255210, frequent)
- CUX2: Lennox-Gastaut syndrome (ORPHA:2382, occasional); developmental and epileptic encephalopathy, 67 (OMIM:618141, 6/9)
- ABCC8: Isolated permanent neonatal diabetes mellitus (ORPHA:99885, frequent)
- EFHC1: juvenile absence epilepsy 1 (OMIM:607631)
- GABRB3: Lennox-Gastaut syndrome (ORPHA:2382, occasional)
- MAPK10: Lennox-Gastaut syndrome (ORPHA:2382, occasional)
- CPLX1 (complexin 1): Myoclonic epilepsy of infancy (ORPHA:86909, very frequent); developmental and epileptic encephalopathy, 63 (OMIM:617976, 3/3)
- SCN2A: Genetic epilepsy with febrile seizure plus (ORPHA:36387, occasional); Dravet syndrome (ORPHA:33069, frequent); Early infantile developmental and epileptic encephalopathy (ORPHA:1934, very frequent)
- PCDH19: developmental and epileptic encephalopathy, 9 (OMIM:300088); PCDH19 clustering epilepsy (ORPHA:714652, occasional); Dravet syndrome (ORPHA:33069, frequent)

Further genes annotated to more specific terms (4):
KCNQ2 BAIAP2 KCNQ3 DHFR

Phenotype: Generalized myoclonic seizure
A generalized myoclonic seizure is a type of generalized motor seizure characterized by bilateral, sudden, brief (<100 ms) involuntary single or multiple contraction of muscles or muscle groups of variable topography (axial, proximal limb, distal). Myoclonus is less regularly repetitive and less sustained than is clonus.
Identifier: HP:0002123
Synonyms: Generalised epileptic myoclonus; Generalised myoclonic seizure; Generalised myoclonic seizures; Generalized epileptic myoclonus; Generalized myoclonic seizures; Myoclonus seizures
Parent terms: is a Generalized-onset motor seizure; is a Myoclonic seizure
Child terms with annotated genes: Photosensitive myoclonic seizure (8); Eyelid myoclonia seizure (8)
